KEGG_MEDICUS_VARIANT_DAB1_OVEREXPRESSION_TO_RELN_VLDLR_PI3K_SIGNALING_PATHWAY
Homo sapiens, MSigDB 2026.2.Hs, KEGG MEDICUS pathways

Pathway Definition from KEGG: RELN -> VLDLR == DAB1* -> PI3K -> PIP3 -> AKT. DAB1-overexpression to RELN-VLDLR-PI3K signaling pathway. Pathway ID: N00964. Pathway type: Variant. Pathway class: nt06462 Spinocerebellar ataxia.

Exact source: N00964

Members (9):
- AKT1 (AKT serine/threonine kinase 1)
- AKT2 (AKT serine/threonine kinase 2)
- AKT3 (AKT serine/threonine kinase 3)
- DAB1 (DAB adaptor protein 1)
- PIK3CA (phosphatidylinositol-4,5-bisphosphate 3-kinase catalytic subunit alpha)
- PIK3CB (phosphatidylinositol-4,5-bisphosphate 3-kinase catalytic subunit beta)
- PIK3CD (phosphatidylinositol-4,5-bisphosphate 3-kinase catalytic subunit delta)
- RELN (reelin)
- VLDLR (very low density lipoprotein receptor)
